Organism: Homo sapiens
Source: Harmonizome dataset PFOCR Pathway Figure Associations 2024
Set type: pathway
Association: protein-pathway associations extracted from figures in published literature
Measurement: association by literature curation

Genes (37):
- ATR (ATR checkpoint kinase)
- ATRIP (ATR interacting protein)
- BLM (BLM RecQ like helicase)
- BRCA1 (BRCA1 DNA repair associated)
- BRCA2 (BRCA2 DNA repair associated)
- CLK2 (CDC like kinase 2)
- EME1 (essential meiotic structure-specific endonuclease 1)
- EME2 (essential meiotic structure-specific endonuclease subunit 2)
- ERCC1 (ERCC excision repair 1, endonuclease non-catalytic subunit)
- FAAP100 (FA core complex associated protein 100)
- FAAP24 (FA core complex associated protein 24)
- FAN1 (FANCD2 and FANCI associated nuclease 1)
- FANCA (FA complementation group A)
- FANCB (FA complementation group B)
- FANCC (FA complementation group C)
- FANCD2 (FA complementation group D2)
- FANCE (FA complementation group E)
- FANCF (FA complementation group F)
- FANCG (FA complementation group G)
- FANCI (FA complementation group I)
- FANCL (FA complementation group L)
- FANCM (FA complementation group M)
- HES1 (hes family bHLH transcription factor 1)
- MLH1 (mutL homolog 1)
- MUS81 (MUS81 structure-specific endonuclease subunit)
- PMS2 (PMS1 homolog 2, mismatch repair system component)
- POLI (DNA polymerase iota)
- POLK (DNA polymerase kappa)
- POLM (DNA polymerase mu)
- RAD51 (RAD51 recombinase)
- RAD51C (RAD51 paralog C)
- REV1 (REV1 DNA directed polymerase)
- RMI1 (RecQ mediated genome instability 1)
- RMI2 (RecQ mediated genome instability 2)
- SLX4 (SLX4 structure-specific endonuclease subunit)
- UBE2T (ubiquitin conjugating enzyme E2 T)
- USP1 (ubiquitin specific peptidase 1)

Gene list: PMC10420029__F11
Fanconi anemia pathway of P (Pathway Figure Optical Character Recognition, )
Study: PMC10420029
Link: https://pfocr.wikipathways.org/figures/PMC10420029__F11.html
